# TIGD7 (tigger transposable element derived 7)

Organism: Homo sapiens
Source: ChEA3, ARCHS4 co-expression library
Content: the 300 genes whose expression follows the factor's most closely across public RNA-seq samples

Co-expressed genes (300):
UBE2V2P2, CDC37L1, PCDHB18P, PCMT1, NUBPL, LRCH1, SLC7A6OS, FRA10AC1, TRAPPC6B, MRFAP1L1, NAPG, ZNF263, UCHL5, RPSAP21, ATP5MGP3, POTEB2, LARP7P1, TSN, HLTF, HMG20A, YWHAQ, RAB28, ABCD2, POTED, PFN2,
GSTA4, NUDT11, RPL5, DCAF4L2, WSB1, MLLT11, TOX, MTATP6P18, MORF4L1, TUBA1A, TAF7, SRP9, VBP1, DAZL, CALM2, AASDHPPT, RO60, ORAI2, MAGED1, FAM25EP, CNN3P1, VTA1, FRG1CP, ZNF518B, UFM1,
GNG2, MAGED4B, RSL24D1P11, ZBED8, MAT2A, STMN1, POTEKP, FXYD6, RPL7P30, TAAR1, PRMT2, ZNF770, NUP93, NAP1L3, SLC16A14, EID1, FNBP1L, OR4H12P, GAD1, MARCHF6, KLHL7, HSPB3, NUDT21, LRRC40, ZMYM6,
NREP, ATAT1, ZNF610, ZNF326, TMEM14A, MINK1, SLC2A13P1, USP11, ZNF618, CREB1, ANAPC4, ADAM21P1, TRAPPC4, HACD3, MPHOSPH6, MATR3, PTGES3, ANKRD46, MSH2, INF2, PJA1, SMC3, HDAC2, GTF2H2C_2, FEZ1,
TUBB2B, DNM2, ME2P1, CRMP1, UBAP1L, ZNF253, KIFAP3, ZNF84, PDE1A, OFD1P4Y, MGAT4B, TMBIM1, TSG101, PYROXD1, SLC35A5, WARS2, MARCHF7, CBX5, BEX4, SBNO1, PCDHB2, TPT1P3, DAAM1, LTBR, ANXA11,
RRBP1, SKP1, PCDHGC4, ZNF138, EXOC5, MTND6P13, PYURF, FAM171B, ZFAND6, UBE2V2, MORF4L2, PNMA2, RSL24D1, NAE1, TGS1, CHD9, UBLCP1, CSE1L, HAT1, CXADR, BTF3L4, TMEM259, ZNF280C, CFDP1, RBM46,
HSF2, HPF1, ANAPC13, SSBP2, WDR48, TRIM36, RNF2, BLCAP, SOX11, LAMP1, ZNF404, ZNF254, DZIP3, KBTBD6, GPM6B, ATXN10, PPIP5K2, SMARCE1, OR11H5P, DDX5, CDKN2AIP, ZNF518A, PLXNB2, SRSF3, ZNF606,
EPN1, TERF2IP, MYH9, CAPNS1, GPBP1, ST8SIA2, DMTF1, MORN4, CUL5, MINDY2, CHMP4B, MVP, GRIA4, CNOT7, OR2L6P, PKIA, SNX4, RAB5C, TCP1, HNRNPC, PNMA1, ATP6V0C, SUMO2, PHYHIPL, GPRASP3,
PGAP6, ZNF512, ZNF354C, MYBPH, DLD, PRELID3BP11, ZNF649, TSPY7P, LNPK, HSDL1, BSCL2, TCF12, PPP1R12C, JPT1, ELOVL6, DARS1, CD81, MAGEH1, ARMC1, ZRANB2, VAT1L, ZNF260, HDHD2, PSMD14, TLN1,
OR51AB1P, ENOPH1, RCN2, MAP7D1, ARHGDIA, WBP4, FOSL2, MOAP1, GET1, ZNG1B, SMARCAD1, POTEM, CAPN1, ZNF16, PNPLA6, TUBB2A, ITPR3, PRKRA, ZNF821, SCOC, ARB2A, SPIC, ASNSD1, RTN3, PLCB3,
KIF1C, ZNF93, VN1R87P, MTREX, MAGED4, ZNF300, PAPOLA, TRMT13, MAP2, ETS2, ESD, S100PBP, ETV1, NOP58, XTBD1P3, TLE5, UPF1, CDC42BPB, NUS1P4, AP3S1, EPM2AIP1, MACROH2A2, TIPIN, HECTD2, CYBA,
LANCL1, WFDC10B, P4HB, SERINC1, ZC3H7B, PPP6R1, TIA1, CD151, NUCB1, SZRD1, MAP3K11, TMEM69, FZD3, TIMM8A, EXOSC3, INTS1, ARF4, OGFR, ZCCHC18, SEPTIN7, TNRC18, STOX2, PARP2, FURIN, RPS6KA4
